Organism: Mus musculus
Source: miEAA, miRTarBase mature

microRNAs (4):
mmu-miR-15a-5p, mmu-miR-3102-5p, mmu-miR-323-5p, mmu-miR-466q

microRNA set: Dhx33
